Organism: Homo sapiens
Source: GenCC gene-disease validity submissions

Genes (1):
- IGFBP7 (insulin like growth factor binding protein 7): moderate (autosomal recessive, Ambry Genetics); limited (autosomal recessive, Labcorp Genetics (formerly Invitae)) PMID:21835307; supportive (autosomal recessive, Orphanet) PMID:21835307; strong (autosomal recessive, G2P) PMID:12441727; 1 more

Disease: familial retinal arterial macroaneurysm
Identifier: MONDO:0013640
